# ATP-dependent diacylglycerol kinase activity

Organism: Caenorhabditis elegans
Source: Gene Ontology annotations
Aspect: molecular function
Evidence codes: IBA biological aspect of ancestor; IDA direct assay; IEA electronic annotation

Catalysis of the reaction: a 1,2-diacyl-sn-glycerol + ATP = a 1,2-diacyl-sn-glycero-3-phosphate + ADP + H+.

Genes annotated directly (2):
- dgk-1 (Diacylglycerol kinase): enables, IDA PMID:10677040; IDA PMID:15563467; IEA; IBA
- F52C9.3 (uncharacterized protein): enables, IBA

Genes annotated directly: enables, IEA; IBA (4):
dgk-3, dgk-5, dgk-4, dgk-2

Identifier: GO:0004143
Synonyms: diacylglycerol kinase activity (ATP)
Parent terms: is a lipid kinase activity; is a phosphotransferase activity, alcohol group as acceptor
